GO term: DNA damage checkpoint signaling
Species: Schizosaccharomyces pombe
Database: Gene Ontology annotations
Description: A signal transduction process that contributes to a DNA damage checkpoint.
Identifier: GO:0000077
Synonyms: DNA damage checkpoint; signal transduction involved in DNA damage checkpoint
Parent terms: is a DNA integrity checkpoint signaling; is a signal transduction in response to DNA damage
Child terms with annotated genes: mitotic DNA damage checkpoint signaling (34)
Aspect: biological process
Evidence codes: IBA biological aspect of ancestor; IEA electronic annotation; IMP mutant phenotype; NAS non-traceable author statement

Genes annotated directly (6):
- crb2 (DNA repair protein): involved in, IMP PMID:18676809
- hus1 (checkpoint clamp complex protein Hus1): involved in, NAS PMID:10648611; IEA
- rad1 (checkpoint clamp complex protein Rad1): involved in, NAS PMID:10648611; IEA; IBA
- rad3 (ATR checkpoint kinase Rad3): involved in, IBA
- rad9 (checkpoint clamp complex protein Rad9): involved in, NAS PMID:10648611; IEA
- tel1 (ATM checkpoint kinase): involved in, IBA

Genes annotated directly: involved in, IEA (4):
chk1, gcn2, rad17, rad26

Complexes and other annotated entities (1):
- Checkpoint clamp complex: involved in, NAS PMID:10648611

Further genes annotated to more specific terms (24):
cdc13, cdc2, cdc25, cdc45, cds1, dfp1, eme1, gcn1, hsk1, hta1, hta2, mdb1, mrc1, mre11, mus81, nbs1, rad24, rad25, rad4, rad50, rqh1, set9, sfr1, wee1
